Organism: Homo sapiens
Source: Harmonizome dataset Pathway Commons Protein-Protein Interactions
Set type: interacting protein
Association: protein-protein associations from low-throughput or high-throughput protein-protein interaction data
Measurement: association by data aggregation

Genes (5):
- ANXA3 (annexin A3)
- FN1 (fibronectin 1)
- REG1A (regenerating family member 1 alpha)
- SDC2 (syndecan 2)
- TRHDE (thyrotropin releasing hormone degrading enzyme)

Gene list: REG3A
regenerating islet-derived 3 alpha. This gene encodes a pancreatic secretory protein that may be involved in cell proliferation or differentiation. It has similarity to the C-type lectin superfamily. The enhanced expression of this gene is observed during pancreatic inflammation and liver carcinogenesis. The mature protein also functions as an antimicrobial protein with antibacterial activity. Alternate splicing results in multiple transcript variants that encode the same protein.[provided by RefSeq, Nov 2014] (NCBI Entrez Gene Database, 5068)
Link: http://www.ncbi.nlm.nih.gov/gene/5068
